# rRNA (uridine-C5-)-methyltransferase activity

Organism: Danio rerio
Source: Gene Ontology annotations
Aspect: molecular function
Evidence codes: ISS sequence or structural similarity

Catalysis of the reaction: S-adenosyl-L-methionine + rRNA = S-adenosyl-L-homocysteine + rRNA containing C5-methyluridine.

Genes annotated directly (1):
- trmt2b (tRNA methyltransferase 2B): enables, ISS

Identifier: GO:0070041
Parent terms: is a C-methyltransferase activity; is a rRNA (uridine) methyltransferase activity
